# hereditary lymphedema IA

Organism: Caenorhabditis elegans
Source: Alliance of Genome Resources disease annotations
Evidence codes: IEA electronic annotation

A hereditary lymphedema characterized by autosomal dominant inheritance that has material basis in mutation in the FLT4 gene on chromosome 5q35.

Associated genes (3):
- ver-1 (Protein ver-1): implicated via orthology, IEA based on FLT4 (Hsa)
- ver-3 (Tyrosine-protein kinase receptor ver-3): implicated via orthology, IEA based on FLT4 (Hsa)
- ver-4 (Tyrosine-protein kinase receptor ver-4): implicated via orthology, IEA based on FLT4 (Hsa)

Identifier: DOID:0070210
Synonyms: early-onset primary congenital lymphedema; hereditary lymphedema type I; LMPH1A; LMPHM1; LYMPHATIC MALFORMATION 1; MILROY DISEASE LYMPHEDEMA
Parent terms: is a hereditary lymphedema; is a autosomal dominant disease
